Organism: Homo sapiens
Source: ChEA3 tissue library, lymphatic
Content: genes co-expressed with the factor in samples of this tissue

Co-expressed genes (300):
NF1P2, NF1P1, OR13H1, PATE3, RP11-1084J3.3, EPHA6, NF1P9, ZBBX, HTR2C, GRK1, MAGEA2, PHF2P2, ZNF519P3, CNTNAP4, GAGE1, CARS1P2, TMEFF2, EFL1P2, RP11-810K23.9, PPP3CA, BCAP31P1, STEAP2, VCY, VCY1B, RP11-32B5.2,
AC142525.1, RP11-810K23.10, MME, RP11-498E11.2, AC133551.1, TP53TG3F, RAB6C, MAGEA3, EEF1B2P8, GAGE12F, GAGE12G, RP11-419C19.3, PAGE1, IGHV1OR15-6, VDAC2P1, OR8D1, RP11-20I6.1, HOXB13, RP11-744O11.2, FOXA1, SYCE3, OR13K1P, RP11-476J6.1, OR52E4, PPFIA2,
ARHGEF26, MAGEA12, GPR158, RP11-137L10.5, FBXL17, AR, TTC6, OR11J2P, RLN1, RP11-1J11.1, OR8G5, RPS26P5, IL1RAPL1, RP11-566K19.8, USP54, CSMD1, RP11-419C19.1, STX19, CTC-830E23.1, RANBP3L, MAGEA6, CSAG1, CSAG4, OR7E96P, KLHL1,
DEFB126, RP11-429A20.2, ZNF519P2, RP11-566K19.11, NBEAP1, GPRIN2, GTF2H2, TNFRSF19, GTF2IP3, RP11-1081M5.3, SLC4A4, OR8B2, OR52E7P, RP11-478B11.2, STEAP1, GAGE2A, USP24P1, SACK1A, RBBP8NL, NCAM2, HMGN1P12, ANK3, OR11J5P, PRKD1, OR8B4,
FOLH1, AKAP8P1, AP1M2, RP11-500K19.2, DNASE2B, RP11-512G4.1, SLC30A4, CNTN5, RP11-374M1.10, OR52N1, GARIN6, OR8D2, DBT, RP11-928F19.3, CARTPT, AC009237.2, RP11-846F4.10, LDHAL6EP, RP11-497H16.8, CPNE3, RP11-341B24.3, OR8B12, OR8F1P, GULP1, TMEM125,
GAGE13, MAGEC2, BDP1, SI, PRAC1, POTEI, STXBP5L, BCAS2P1, PTGFR, HOXC13, USP43, OR8B1P, POTEE, RP11-548K12.3, CH17-38B12.4, RP11-376N17.4, TMPRSS11F, PRKACB, RAB6D, LUZP2, OR13C5, OR1AA1P, DSC2, LRRC31, EPB41L4B,
RP11-299A16.1, OR52Q1P, OCLN, IL38, RP11-521A24.1, ADGRV1, SVIP, RNF224, FOLH1B, OR13C2, RP11-341D18.2, COX7B2, RP5-1046G13.2, AMELX, DEUP1, SLITRK3, RDH11, NETO1, ACP3, RP11-678L1.1, CYP2C19, NAALADL2, ARHGAP42P1, LRBA, WDR72,
RP11-241F15.1, FRMPD2, MAOA, MANEA, ADGRG6, RP11-285M22.2, CXADRP2, RP11-241F15.3, OR8B8, CFAP52, GAGE12J, SYT4, AC124312.1, RP11-15B17.2, OPRK1, PEG3, PCDHB5, TP53TG3B, PKP3, NIPSNAP3A, RP11-241F15.10, THAP12P4, SDHDP1, RP11-268G12.2, RBMY2YP,
MIA3, DSEL, RP11-629O19.1, BSNDP2, C10orf62, C6orf118, KDM6A, TMEM144, CDK19, SP9, RP11-12N13.2, PRDM9, CTC-535M15.1, OR8G3, EDN2, SNX18P12, LAMA3, OR7E91P, DDC, AIDA, RP11-526D8.7, NXF2, RIT2, CDRT15P10, UGT2B17,
CTC-461H2.2, GRHL2, PRUNE2, SSX2IP, TTLL6, NUDT12, MTCO3P38, OR8X1P, OR51A9P, PLA2G4F, ARFGEF3, MAGEA2B, PRAC2, NKX3-1, CFAP276, RP11-439M15.1, HNRNPA1P73, CLDN7, NLGN1, KB-1562D12.3, MYO6, MTND4P17, RP11-536C10.20, CFAP69, EGF,
RP11-554D14.3, RP11-400G3.3, OR8G1, SNX18P2, FAAH, ARHGAP42P2, OR4F28P, RNF225, POTEB, CYP4F30P, RAET1L, DHRS7, CNGB3, AC003989.3, RAB6C-AS1, FOXD4L5, FOXD4L4, OR52E6, CSPG5, OR8G2P, CYP2C58P, XAGE1A, AC018865.5, PAGE4, CHRM1,
KCNN2, CYP4F27P, CLGN, OR8B6P, WI2-2118C23.2, BARD1, ZG16B, OR8B9P, TMEM52, CLDN12, GTF2H2B, C1orf116, AC136352.3, PNMA6B, AC018865.11, ACACA, CREB3L4, ITPRID2, CMTM4, BNIP3P39, CXXC1P1, RP3-431C21.1, PDE10A, RP11-346C16.6, RLN2

Transcription factor: ZNF648 (zinc finger protein 648)
